Phenotype: adult
Species: Drosophila melanogaster
Database: FlyBase phenotype annotations (phenotypic class, or the anatomical structure affected)
Description: Organism at any stage after completing eclosion.
Identifier: FBbt:00003004
Parent terms: is a organism
Child terms with annotated genes: adult tagma (2777); adult segment (1959); adult tracheal system (14); adult digestive system (160); adult circulatory system (64); adult adipose system (33); adult endocrine system (79); adult muscle system (171); adult nervous system (1312); adult sense organ (1706); ovary (966); oviduct (5); genital chamber (2); testis (591); male accessory gland (16); ejaculatory duct (6); vas deferens (38); adult integumentary system (1637); adult excretory system (17); appendage (1419); adult CREa1 lineage clone (1); adult SMPad1 lineage clone (1); adult ALl1 lineage clone (11); adult LHl1 lineage clone (1); adult ALad1 lineage clone (30); adult EBa1 lineage clone (2); adult DM6 lineage clone (4); adult DL1 lineage clone (1); adult ALv1 lineage clone (5); adult SMPad2 lineage clone (1); adult VLPd1 lineage clone (2); adult DM4 lineage clone (2); adult CREa2 lineage clone (1); adult epithelial cell (390); adult postcephalic region (1660); adult MBp lineage clone (22)
Further genes annotated only to more specific terms: 3759

Genes whose perturbation gives this phenotype (18):
- BC1 (BC1): BC1<BC1>
- Myc (Myc): Myc<P0> PMID:10499795; Myc<GA102> PMID:10499795; Myc<P1> PMID:10499795
- RpS3A (Ribosomal protein S3A): RpS3A<a.hs> PMID:9393444
- y (yellow): y<2> PMID:16272418; y<2S> PMID:16272418; y<3d> PMID:16272418; 10 more
- vap (vacuolar peduncle): vap<KS67> PMID:30735514; vap<2> (nutrition conditional) PMID:30735514
- Tb (Tubby): Tb<1>
- Cdk4 (Cyclin-dependent kinase 4): Cdk4<3> PMID:10970847
- CrebB (Cyclic-AMP response element binding protein B): CrebB<S162> PMID:10230797
- bonsai (bonsai): bonsai<k08322> PMID:10225996
- Sxl (Sex lethal): Sxl<M1,f3> (female) PMID:10082569; Sxl<f7,M1> (female) PMID:10082569
- S6k (Ribosomal protein S6 kinase): S6k<07084> PMID:10497130
- trx (trithorax): trx<Z32> PMID:10224264; trx<1> PMID:10224264
- crol (crooked legs): crol<04418> (pharate adult stage P14) PMID:9521911
- tyr1 (tyrosine 1): tyr1<1> PMID:2116788
- p53 (p53): p53<5A-1-4> (chemical conditional) PMID:30563404
- mnd (minidiscs): mnd<22> PMID:10727855; mnd<6> (adult stage A1) PMID:10727855; mnd<21> PMID:10727855
- Bin1 (Bicoid interacting protein 1): Bin1<R7-18>
- Lk6 (Lk6 kinase): Lk6<1> PMID:15649359
